# psoriasis 2

Organism: Rattus norvegicus
Source: Rat Genome Database disease ontology annotations
Evidence codes: ISO sequence orthology; ISS sequence or structural similarity

A psoriasis that has material basis in heterozygous mutation in the CARD14 gene on chromosome 17q25.

Genes annotated directly (1):
- Card14 (caspase recruitment domain family, member 14): ISO from OMIM; ISO from ClinVar PMID:22421419; ISS from MouseDO

Identifier: DOID:0080475
Synonyms: Psoriasis Susceptibility 2; PSORS2
Parent terms: is a psoriasis
